Organism: Homo sapiens
Source: ChEA3 tissue library, other lower GI
Content: genes co-expressed with the factor in samples of this tissue

Co-expressed genes (300):
ZNF512, ZNF337, MRPS31P5, UHRF2P1, BX004987.1, RP11-119D9.4, RP11-726G1.1, AC068279.3, EIF4ENIF1, ENPP7P10, CEP164P1, RP11-815J4.6, NBPF12, RP11-144C15.1, TAS2R12P, AF011889.5, ENPP7P8, RP11-295P9.13, PARG, RP11-62H7.3, SSPOP, RP11-458D21.5, KDM4E, RP11-15B24.5, RP11-23J9.7,
RP11-275F13.3, RPL3L, TRIM17, RP11-381O7.3, KIZ, AC002429.5, AC092835.2, NUTM2D, AC007326.1, CTC-527H23.1, TPTEP1, BMS1P1, BMS1P17, RP11-495P10.10, PARGP1, SUGT1P1, RP4-777O23.3, OR2A9P, RP11-723O4.3, RP11-248C1.3, CTD-2116N17.1, OR2A1, RP11-551L14.8, RP11-43F13.1, RPL23AP17,
RPSAP41, INSL6, FAM90A2P, KRT18P31, RNY4P13, KRTAP5-11, POLR1HASP, DEFB109A, LINC00431, RP11-55J15.2, RP11-1280N14.3, CH17-5A7.1, HAPSTR1, CTB-20D2.1, ZNF518A, RPL23AP81, BMS1P2, ZNF839, RP11-274B21.12, TMC3, SPDYE2, GAPDHS, IDSP1, RP11-250H24.2, RCN1P2,
RP11-453E17.3, AGAP5, ENPP7P4, PDPR, RP11-508N22.9, AC007283.4, RP13-726E6.2, PTCHD3P1, RP11-206L10.8, PRSS51, RP11-550I24.3, ZNF101P2, NBPF1, RRN3P2, RP11-266K4.1, AC007875.2, OR51K1P, STRIP1, BEND3P3, BLID, RPL13P6, PCBP2P1, SMURF2P1, DUXAP9, ADAM20,
TTC6, CYP4F30P, METTL21EP, LDHAL6B, OR52H2P, NUP210P3, CICP4, RPS9P1, RBBP4P2, RP11-119J18.1, UBE2Q2P6, CD101, ZFP92, ULK4P2, SMIM35, RP11-402G3.5, ZP3RP, CSNK1G1, DEFB109D, SMG1P6, RP11-433C9.3, RP11-885B4.2, TTN, RP11-128B16.5, METTL17,
TRGV2, AC073464.7, AC010547.9, RP11-403I13.4, HNRNPA3P7, HMGN2P28, MRPS6P2, RP11-303G3.6, RP11-141C7.2, SLC44A3-AS1, CD99P1, CTD-2285G11.1, AP1B1P1, LINC03124, RP11-576N17.3, AC009120.3, RP11-106J23.1, RP11-419C5.2, OR5BK1P, RP11-231P20.5, ADAM20P1, ZNF705EP, PGBD4P3, RP11-403I13.9, NBPF3,
CDRT15, RP11-17M15.2, ENPP7P2, RP11-72I2.1, DEFB109B, RP11-100G15.12, RPL23AP18, RP11-146D12.6, RP11-327I22.3, IL36RN, CICP16, AC130709.1, AC010642.2, HCG27, PFN1P4, AC023908.1, CCDC196, BMS1, RPS21P4, FAM91A3P, RP11-690I21.3, PCBP2, XX-FW81066F1.2, AC007228.8, CHRNB2,
PRIM2, HMGN2P20, OR5BT1P, BP-2171C21.2, CECR7, SNRPCP4, RP11-123K3.4, RP11-382B18.5, RBBP4P1, MICE, RP13-461N9.2, AC090958.5, CYP4F23P, RP11-369J21.13, RP11-84A14.6, STPG4, CSPG4P11, RP11-141C7.5, CTD-2547E10.6, CTD-2313N18.7, ESRRAP2, PDZK1P1, OR2A42, RP11-83J16.3, SMAD1,
CCDC150P1, PDE4DIPP4, RP11-848G14.2, ENPP7P3, RP5-1059H15.1, GS1-600G8.4, RP4-614O4.11, SERPINA15P, SLC6A21P, RP11-69H7.2, RPL23AP1, LILRP2, RP11-40F6.1, SETMAR, CTC-250P20.2, AC006115.6, NBPF5P, CTD-2134P3.2, PIK3R6, UOX, OOSP1, AC144568.4, RP11-15B24.3, CCDC179, DNM1P51,
SPTLC1P1, GPR79P, AC005779.2, COCH, HMGN2P30, RP11-586K12.13, RP11-262H14.11, SNX18P26, TRGV1, UBE2L2, ZBTB32, LY6L, SMIM2, FAM27B, VENTXP6, RP11-403F21.4, RP11-50E11.2, MRPL35P3, RP11-404P21.9, PKD1L3, SNX18P2, GOLGA8M, RP3-465N24.5, TRGV3, PARP4P3,
RP11-572F4.1, OR8B1P, RPL23AP11, RP11-236F9.2, RP11-529I21.2, FAM187B2P, AC096579.13, PPP1R2P1, AC114737.3, ATXN3L, RP11-307F22.2, RP1-172N19.1, RBMY2TP, RPS21P1, DCP1A, HMGB3P20, FAM74A3, UBE2L4, RP11-454P7.3, AF213884.1, TMEM247, SLC25A24P1, HNRNPA1P7, TRBV11-1, XXBAC-BPG181B23.6,
IFNWP19, NUTM2B, RP5-937E21.8, TRGV4, ZFP90, RP11-12A20.13, AKR1C8, SIGLEC22P, TRBV27, CASP8AP2, RP11-345F18.1, BMS1P21, GLUD1P6, RP11-697N18.3, RP11-23J9.6, ST3GAL1P1, RP11-12A20.11, ANTXRLP1, KRTAP5-2, BMS1P7, PTMAP4, LRRC77P, CEACAM20, HLA-L, MTHFD1P1

Transcription factor: ZNF133 (zinc finger protein 133)
